Organism: Rattus norvegicus
Source: Gene Ontology annotations
Aspect: biological process
Evidence codes: IDA direct assay; IEA electronic annotation; IEP expression pattern; IMP mutant phenotype; ISO sequence orthology

Genes annotated directly (13):
- Smad3 (SMAD family member 3): involved in, IDA PMID:15987742
- Cd34 (CD34 molecule): involved in, ISO
- Asnsd1 (asparagine synthetase domain containing 1): acts upstream of or within, ISO
- Gata4 (GATA binding protein 4): involved in, IMP PMID:23948075
- Insm1 (INSM transcriptional repressor 1): involved in, IEA; ISO
- Lif (LIF, interleukin 6 family cytokine): involved in, IMP PMID:20051627
- Neurog3 (neurogenin 3): involved in, IEA; ISO
- Ager (advanced glycosylation end product-specific receptor): involved in, IEP PMID:23403079
- Pdx1 (pancreatic and duodenal homeobox 1): involved in, IEP PMID:10952464
- Got1 (glutamic-oxaloacetic transaminase 1): involved in, IMP PMID:28797105
- Mir7b (microRNA 7b): involved in, IEP PMID:23041308
- Tbx5 (T-box transcription factor 5): involved in, IMP PMID:23948075
- Mef2c (myocyte enhancer factor 2C): involved in, IMP PMID:23948075

GO term: transdifferentiation
The conversion of a differentiated cell of one fate into a differentiated cell of another fate without first undergoing cell division or reversion to a more primitive or stem cell-like fate.
Identifier: GO:0060290
Parent terms: is a cell differentiation
